# Usher syndrome type 3B

Organism: Saccharomyces cerevisiae S288C
Source: Alliance of Genome Resources disease annotations
Evidence codes: IEA electronic annotation; ISS sequence or structural similarity

An Usher syndrome type 3 that has material basis in homozygous mutation in the HARS gene on chromosome 5q31.

Associated genes (1):
- HTS1 (histidine--tRNA ligase): implicated, ISS based on HARS1 (Hsa) PMID:36164730 | implicated via orthology, IEA based on HARS1 (Hsa)

Identifier: DOID:0110842
Synonyms: USH3B; Usher Syndrome, Type IIIB
Parent terms: is a Usher syndrome type 3
